Organism: Danio rerio
Source: Alliance of Genome Resources disease annotations
Evidence codes: IEA electronic annotation

Associated genes (1):
- nipal4 (NIPA like domain containing 4): implicated via orthology, IEA based on NIPAL4 (Hsa)

Disease: autosomal recessive congenital ichthyosis 6
An autosomal recessive congenital ichthyosis characterized by generalized ichthyosis, hyperkeratosis, parakeratosis and moderate acanthosis that has material basis in homozygous or compound heterozygous mutation in the NIPAL4 gene on chromosome 5q33.
Identifier: DOID:0060715
Synonyms: ARCI6; autosomal recessive congenital ichthyosis, NIPAL4-related; ichthyosis, NIPAL4-related; NIPAL4-RELATED CONDITION; NIPAL4-RELATED DISORDERS
Parent terms: is a autosomal recessive congenital ichthyosis
